microRNA set: protein localization to pericentric heterochromatin (GO:1902682)
Species: Mus musculus
Database: miEAA, GO Annotations indirect mature

microRNAs (10):
- mmu-miR-136-5p
- mmu-miR-211-5p
- mmu-miR-466i-5p
- mmu-miR-466l-5p
- mmu-miR-155-5p
- mmu-miR-188-5p
- mmu-miR-466k
- mmu-miR-466d-5p
- mmu-miR-26a-5p
- mmu-miR-204-5p
